Disease: Griscelli syndrome type 2
Species: Homo sapiens
Database: Alliance of Genome Resources disease annotations
Description: A Griscelli syndrome characterized by silvery gray sheen of the hair, hypopigmentation of the skin and immunodeficiency with or without neurologic impairment that has material basis in mutation in the RAB27A gene on chromosome 15q21.3.
Identifier: DOID:0060833
Synonyms: Griscelli-Prunieras syndrome type 2; Griscelli-Pruniéras syndrome type 2; Griscelli syndrome with hemophagocytic syndrome; GS2; hypopigmentation-immunodeficiency with or without neurologic impairment syndrome; PAID syndrome
Parent terms: is a Griscelli syndrome
Evidence codes: IAGP association of genotype and phenotype

Associated genes (1):
- RAB27A (RAB27A, member RAS oncogene family): implicated, IAGP
